Gene list: dimethylation
Species: Homo sapiens
Database: Harmonizome dataset GeneRIF Biological Term Annotations
Set type: biological term
Association: gene-biological term associations from literature-supported statements describing functions of genes
Measurement: association by literature curation

Genes (43):
ALAS2, ANXA4, AR, ASH1L, ASH2L, B3GALT5, CARM1, CDKN1A, CDKN2A, DBET, EHMT1, EHMT2, EZH2, FSHMD1A, FUS, H3-4, HBB, HDAC1, HNRNPK, KDM1A, KDM5A, KIR2DL4, KMT2A, KMT5B, KMT5C,
L3MBTL1, MGMT, NSD2, ODC1, PDX1, PRDM1, PRMT1, PRMT5, PRMT6, PRMT8, RBBP5, SETD7, SLC2A5, SP1, SRC, STAT3, TLE4, TP53
